Organism: Homo sapiens
Source: Harmonizome dataset HMDB Metabolites of Enzymes
Set type: metabolite
Association: protein-metabolite associations by manual literature curation
Measurement: association by literature curation

Genes (34):
PNPLA3 MOGAT1 PNLIPRP2 SLC27A1 APOA1 PNLIP LPL LIPC PNLIPRP1 MTTP PLB1 APOA5 CES1 APOA4 APOB DGAT2 CPT1B MGLL LIPA CEL CETP MOGAT2 P4HB CPT1A LIPG
CD36 PNPLA4 APOC3 LIPF MOGAT3 CPT2 LIPE APOE DGAT1

Gene list: TG(14:0/20:3(5Z,8Z,11Z)/20:3n6)
Link: http://www.hmdb.ca/metabolites/HMDB42439
